GO term: UDP-glucose transmembrane transport
Species: Schizosaccharomyces pombe
Database: Gene Ontology annotations
Description: The process in which UDP-glucose is transported across a membrane.
Identifier: GO:0015786
Parent terms: is a pyrimidine nucleotide-sugar transmembrane transport
Child terms with annotated genes: UDP-glucose transmembrane transport into endoplasmic reticulum (1)
Aspect: biological process
Evidence codes: IBA biological aspect of ancestor

Genes annotated directly (1):
- pet3 (phosphoenolpyruvate transmembrane transporter Pet3): involved in, IBA

Further genes annotated to more specific terms (1):
- hut1 (UDP-galactose transporter HUT1)
